GSK1660437A
Homo sapiens, Probes & Drugs

Targets (20):
- CDK17 (cyclin dependent kinase 17): inhibitor; biochemical pActivity 6.19
- CDK16 (cyclin dependent kinase 16): inhibitor; biochemical pActivity 5.97
- TNK1 (tyrosine kinase non receptor 1): inhibitor; biochemical pActivity 6.38
- GAK (cyclin G associated kinase): inhibitor; biochemical pActivity 6.45
- YES1 (YES proto-oncogene 1, Src family tyrosine kinase): inhibitor; biochemical pActivity 6.06
- PRKD3 (protein kinase D3): inhibitor; biochemical pActivity 5.96
- BRAF (B-Raf proto-oncogene, serine/threonine kinase): biochemical pActivity 7.47; cellular pActivity 7.68
- LIMK2 (LIM domain kinase 2): inhibitor; biochemical pActivity 6.02
- ACLY (ATP citrate lyase): inhibitor; biochemical pActivity 5.75
- LCK (LCK proto-oncogene, Src family tyrosine kinase): inhibitor; biochemical pActivity 6.01
- RIPK3 (receptor interacting serine/threonine kinase 3): inhibitor; biochemical pActivity 5.7
- ABL2 (ABL proto-oncogene 2, non-receptor tyrosine kinase): inhibitor; biochemical pActivity 6.45
- PLK4 (polo like kinase 4): inhibitor; biochemical pActivity 6.94
- LIMK1 (LIM domain kinase 1): inhibitor; biochemical pActivity 6.54
- ERN1 (endoplasmic reticulum to nucleus signaling 1): inhibitor; biochemical pActivity 5.62
- PRKD2 (protein kinase D2): inhibitor; biochemical pActivity 6.17
- CSK (C-terminal Src kinase): inhibitor; biochemical pActivity 6.13
- MAP3K20 (mitogen-activated protein kinase kinase kinase 20): inhibitor; biochemical pActivity 5.64
- FYN (FYN proto-oncogene, Src family tyrosine kinase): inhibitor; biochemical pActivity 5.95
- BUB1 (BUB1 mitotic checkpoint serine/threonine kinase): inhibitor; biochemical pActivity 6.06
